beta-alanine:pyruvate transaminase activity
Macaca mulatta, Gene Ontology annotations

Catalysis of the reaction: L-alanine + 3-oxopropanoate = beta-alanine + pyruvate.

Identifier: GO:0016223
Synonyms: beta-alanine-pyruvate aminotransferase activity
Parent terms: is a amino acid transaminase activity
Aspect: molecular function
Evidence codes: IEA electronic annotation

Genes annotated directly (1):
- AGXT2 (alanine--glyoxylate aminotransferase 2): enables, IEA
